GO term: dioxygenase activity
Species: Danio rerio
Database: Gene Ontology annotations
Description: Catalysis of the incorporation of both atoms of molecular oxygen (O2) into the substrate.
Identifier: GO:0051213
Parent terms: is a oxidoreductase activity
Child terms with annotated genes: oxidoreductase activity, acting on single donors with incorporation of molecular oxygen, incorporation of two atoms of oxygen (19); 2-oxoglutarate-dependent dioxygenase activity (58)
Aspect: molecular function
Evidence codes: IEA electronic annotation

Genes annotated directly (1):
- alkbh3 (alkB homolog 3, alpha-ketoglutarate dependent dioxygenase): enables, IEA

Further genes annotated to more specific terms (76):
- adi1 (acireductone dioxygenase 1)
- adob (2-aminoethanethiol dioxygenase b)
- alkbh2 (alkB homolog 2, alpha-ketoglutarate dependent dioxygenase)
- alkbh4 (alkB homolog 4, lysine demethylase)
- alkbh5 (alkB homolog 5, RNA demethylase)
- alkbh6 (alkB homolog 6, nucleotide demethylase)
- alkbh8 (alkB homolog 8, tRNA methyltransferase)
- alox5a (arachidonate 5-lipoxygenase a)
- alox5b.1 (arachidonate 5-lipoxygenase b, tandem duplicate 1)
- alox5b.2 (arachidonate 5-lipoxygenase b, tandem duplicate 2)
- asph (aspartate beta-hydroxylase)
- bbox1 (gamma-butyrobetaine hydroxylase 1)
- bco1 (beta-carotene oxygenase 1)
- bco1l (beta-carotene oxygenase 1, like)
- bco2a (beta-carotene oxygenase 2a)
- cdo1 (cysteine dioxygenase, type I)
- egln1a (egl-9 family hypoxia inducible factor 1a)
- egln1b (egl-9 family hypoxia inducible factor 1b)
- egln2 (egl-9 family hypoxia inducible factor 2)
- egln3 (egl-9 family hypoxia inducible factor 3)
- fto (FTO alpha-ketoglutarate dependent dioxygenase)
- haao (3-hydroxyanthranilate 3,4-dioxygenase)
- hif1an (hypoxia inducible factor 1 subunit alpha inhibitor)
- hpda (4-hydroxyphenylpyruvate dioxygenase a)
- hspbap1 (HSPB1 associated protein 1)
- jmjd4 (jumonji domain containing 4)
- jmjd6 (jumonji domain containing 6, arginine demethylase and lysine hydroxylase)
- kdm1a (lysine demethylase 1a)
- kdm2aa (lysine demethylase 2A a)
- kdm2ab (lysine demethylase 2A b)
- kdm2bb (lysine demethylase 2B b)
- kdm3b (lysine demethylase 3B)
- kdm4aa (lysine demethylase 4A a)
- kdm4ab (lysine demethylase 4A b)
- kdm5a (lysine demethylase 5A)
- kdm5ba (lysine demethylase 5Ba)
- kdm5bb (lysine demethylase 5Bb)
- kdm5c (lysine demethylase 5C)
- kdm6a (lysine demethylase 6A)
- kdm6al (lysine (K)-specific demethylase 6A, like)
- kdm6ba (lysine demethylase 6Ba)
- kdm6bb (lysine demethylase 6B b)
- kdm7aa (lysine demethylase 7A a)
- kdm7ab (lysine demethylase 7A b)
- kdm8 (lysine demethylase 8)
- ogfod1 (2-oxoglutarate and iron-dependent oxygenase domain containing 1)
- ogfod3 (2-oxoglutarate and iron dependent oxygenase domain containing 3)
- p3h1 (prolyl 3-hydroxylase 1)
- p3h2 (prolyl 3-hydroxylase 2)
- p3h3 (prolyl 3-hydroxylase 3)
- p4ha1a (prolyl 4-hydroxylase, alpha polypeptide I a)
- p4ha1b (prolyl 4-hydroxylase, alpha polypeptide I b)
- p4ha2 (procollagen-proline, 2-oxoglutarate 4-dioxygenase (proline 4-hydroxylase), alpha polypeptide 2)
- p4ha3 (prolyl 4-hydroxylase, alpha polypeptide III)
- p4htmb (prolyl 4-hydroxylase, transmembrane b)
- phf2 (PHD finger protein 2)
- phf8 (PHD finger protein 8)
- phyh (phytanoyl-CoA 2-hydroxylase)
- pir (pirin)
- plod1a (procollagen-lysine, 2-oxoglutarate 5-dioxygenase 1a)
- riox1 (ribosomal oxygenase 1)
- riox2 (ribosomal oxygenase 2)
- rpe65a (retinoid isomerohydrolase RPE65 a)
- rpe65b (retinoid isomerohydrolase RPE65 b)
- rpe65c (retinoid isomerohydrolase RPE65 c)
- si:dkey-10o6.2 (si:dkey-10o6.2)
- si:dkey-17e16.9 (si:dkey-17e16.9)
- tdo2a (tryptophan 2,3-dioxygenase a)
- tdo2b (tryptophan 2,3-dioxygenase b)
- tet1 (tet methylcytosine dioxygenase 1)
- tet2 (tet methylcytosine dioxygenase 2)
- tet3 (tet methylcytosine dioxygenase 3)
- tmlhe (trimethyllysine hydroxylase, epsilon)
- tyw5 (tRNA-yW synthesizing protein 5)
- zgc:152670 (zgc:152670)
- zgc:152891 (zgc:152891)
